Gene list: VNN2
Species: Homo sapiens
Database: Harmonizome dataset Pathway Commons Protein-Protein Interactions
Description: vanin 2. This gene product is a member of the Vanin family of proteins that share extensive sequence similarity with each other, and also with biotinidase. The family includes secreted and membrane-associated proteins, a few of which have been reported to participate in hematopoietic cell trafficking. No biotinidase activity has been demonstrated for any of the vanin proteins, however, they possess pantetheinase activity, which may play a role in oxidative-stress response. The encoded protein is a GPI-anchored cell surface molecule that plays a role in transendothelial migration of neutrophils. This gene lies in close proximity to, and in same transcriptional orientation as two other vanin genes on chromosome 6q23-q24. Alternatively spliced transcript variants encoding different isoforms have been described for this gene. [provided by RefSeq, May 2011] (NCBI Entrez Gene Database, 8875)
Link: http://www.ncbi.nlm.nih.gov/gene/8875
Set type: interacting protein
Association: protein-protein associations from low-throughput or high-throughput protein-protein interaction data
Measurement: association by data aggregation

Genes (1):
ITGB2
